Organism: Dictyostelium discoideum
Source: Gene Ontology annotations
Aspect: molecular function
Evidence codes: IBA biological aspect of ancestor; ISS sequence or structural similarity

Genes annotated directly (3):
- DDB_G0267500 (PAP2 family protein): enables, IBA
- DDB_G0281069 (hypothetical protein): enables, IBA
- sppA: enables, ISS; IBA; ISS PMID:15059942

GO term: sphingosine-1-phosphate phosphatase activity
Catalysis of the reaction: sphingosine 1-phosphate + H2O = sphingosine + phosphate.
Identifier: GO:0042392
Synonyms: sphingosine-1-phosphate phosphohydrolase activity; SPP phosphatase activity; SPPase activity
Parent terms: is a lipid phosphatase activity
